Organism: Homo sapiens
Source: ChEA3 tissue library, ovary
Content: genes co-expressed with the factor in samples of this tissue

Co-expressed genes (300):
SETD1B, BRD4, AHDC1, PLXNA1, SRCAP, NCOR2, PKN1, PPP1R12C, HCFC1, GAA, WFS1, CASKIN2, CDC5L, CTC1, FOXK1, RHBDF2, SCNN1D, EP400, TESK1, TAOK2, COL6A2, DGKQ, ZDHHC8, FGFRL1, EFEMP2,
PLXND1, GPR153, ASPNAT, WIZ, MED16, DNAJC5, MYO9B, ATP13A2, SETD1A, PTPN23, ABTB1, ATP13A1, RFX1, COL6A1, AGRN, FAAP100, MIB2, PRR12, PLEKHG5, RNF44, GMPPB, PKD1P6, TBC1D16, CYBC1, TMC5,
TMEM201, MLXIP, PIGQ, RAI1, RASSF10, ULK1, DENND4B, ADGRL1, LCN12, SBF1, LRP3, CTD-2105E13.6, TNFRSF1A, TNK2, SLC12A7, FBLN2, SLC38A10, UPF1, ABCA2, MEGF6, CIC, PCNX3, PLXNB2, HDAC10, LZTR1,
PASK, RGS12, TTYH3, GIGYF1, LRP1, PLXNB1, LTBP4, KLF13, CLDN3, KMT2B, LAMA5, TBCD, DTX2P1, HACL2, ATN1, CHERP, OBSCN, RHBDF1, CROCC, D2HGDH, ZSWIM4, ARHGEF1, CSKMT, ZNRF3, MAP1S,
EPS8L1, NCKIPSD, RNF31, PACS2, FAM20C, INF2, NACC1, LENG8, MAPK9, FCGR2A, ZFTRAF1, MXRA8, MN1, LFNG, PKD1P1, SCAND3, PRMT2IP, KLHL25, SOX12, TNFRSF25, VWA1, MICALL2, GRK2, MTCL2, SIN3B,
AKT1, DCAF15, VEGFB, BTBD2, SNED1, SYNGAP1, SH3TC1, CICP14, INTS1, HSPA1B, FBN3, GAK, TYMP, LRRC75B, AC007192.4, KANSL1, TMEM175, RPTOR, AKAP8L, TSC2, SLC2A10, CRTC1, MEF2D, HDAC5, TOM1,
CLIP3, NOTCH1, ARHGEF17, KIAA2013, PPP1R9B, PFKL, ARVCF, IQCN, RABEP2, LRFN3, STAB1, AARS2, GLI4, LMTK1, ZNF75A, LLGL1, ZMIZ2, ESPN, SPTBN2, FURIN, UCK1, MC1R, CLDN5, CNNM3, CXXC1,
NCDN, SH2B1, C1orf159, UNC5B, CTD-2192J16.24, LINGO1, PALD1, CTXN1, RAB11B, WDR90, DMPK, LTBP3, MAU2, RIPOR3, KLHL26, PHRF1, CSNK1D, PRDM11, ABHD8, MGAT3, SPON2, CLEC16A, SLC6A8, DAB2IP, PRDM15,
HYAL2, ERF, EPN1, ZER1, IFT140, SLC26A1, IGSF9B, FZR1, GATD3, ADRA2A, KDM4B, DGCR2, COMP, NOTCH3, DIP2A, TYK2, CSK, CHFR, DGKZ, MYBBP1A, TRIM41, SP2, GRIK5, KDM2B, ISLR,
RNPEPL1, ZNF513, PTOV1, GAS1, IDUA, JAG2, TMEM259, ADAM8, NEURL4, FBXL15, RNF207, PARP10, AC016739.2, H6PD, SH3GL1, AMDHD2, LAMB2, TEPSIN, CELSR2, CAPN10, ADGRA2, TMEM129, ANKRD52, TMEM8B, GNAI2,
VPS51, LRPAP1, CELSR1, VANGL2, TBC1D22A, RBM38, CLSTN1, LIMS2, CHPF, SIX5, NISCH, ZSCAN25, OSBPL7, TOLLIP, EMC10, SELENOO, MOB2, RBM14-RBM4, EME2, FASN, OGFOD3, ITGB4, EHMT1, TMCC2, HELZ2,
WNK2, HINT3, NPHP4, ZNF316, HERC2, PRKD2, PRPF40B, DVL1, LRP5, ANAPC2, SEMA4C, ZBTB46, MAN2C1, CTBP1, HES7, DNM1, CD93, C19orf48P, TBC1D17, DPP9, ARHGAP39, CCDC85C, ANO7, DMWD, GET4

Transcription factor: SKI (SKI proto-oncogene)
